Organism: Homo sapiens
Source: Harmonizome dataset GO Biological Process Annotations
Set type: biological process
Association: gene-biological process associations from curated gene annotations
Measurement: association by literature curation

Genes (11):
- AGR2 (anterior gradient 2, protein disulphide isomerase family member)
- AIMP2 (aminoacyl tRNA synthetase complex interacting multifunctional protein 2)
- ASCL1 (achaete-scute family bHLH transcription factor 1)
- FGF10 (fibroblast growth factor 10)
- FOXP4 (forkhead box P4)
- GATA6 (GATA binding protein 6)
- HOXA5 (homeobox A5)
- IGF1 (insulin like growth factor 1)
- NFIB (nuclear factor I B)
- NKX2-1 (NK2 homeobox 1)
- SPDEF (SAM pointed domain containing ETS transcription factor)

Gene set: lung secretory cell differentiation
The process in which a relatively unspecialized cell acquires specialized features of a lung secretory cell. A lung secretory cell is a specialized epithelial cell of the lung that contains large secretory granules in its apical part. (Gene Ontology, GO_0061140)
Link: http://amigo.geneontology.org/amigo/term/GO:0061140
